# Phenoxybenzamine

Organism: Homo sapiens
Source: Harmonizome dataset HMDB Metabolites of Enzymes
Set type: metabolite
Association: protein-metabolite associations by manual literature curation
Measurement: association by literature curation

Genes (10):
ADRA2A ADRA2B ADRA2C SLC22A1 ADRA1A CALM1 ADRB2 CYP3A4 SLC22A2 SLC22A3

Link: http://www.hmdb.ca/metabolites/HMDB15061
